Gene set: BCL11B
Organism: Mus musculus
Source: Enrichr library JASPAR PWM Mouse 2025
Set type: genes with a predicted binding motif of a transcription factor near the promoter
Resource: https://jaspar.elixir.no/

Genes (2498):
Ang, Dpm2, Ube2v2, Phactr1, Zpld1, Haus1, Lclat1, Pik3c3, Smim5, Mc2r, Upk1b, Aarsd1, Slc16a4, Ppy, Cd7, Mff, Nsg2, Cd70, Rsbn1l, Proser3, Pcdhga5, Psmc4, P2rx5, Ropn1l, Gpx3,
Ankrd54, Cacna1b, Mdm4, Evi2a, Zfp771, Elp3, Spmap2, Ces4a, Ift122, Pmch, Capn12, Cr2, Txlng, Cpsf4, Slc75a1, Igsf8, KRT6C, Cep85, Scn2b, SLCO6A1, Rbfox3, Cytip, Nrdc, Tmf1, Obp2b,
FCGR1A, Trim60, Mturn, Myh1, Pkhd1, Cdca2, Tmt1a, Mob1a, Hsd3b1, Taf4b, Gramd1c, Colgalt1, Mettl18, Fasl, Mef2d, Hnf1b, Raet1e, Trappc1, Tmem186, Ddx10, Prss23, Galm, Tbrg4, Tssc4, Kcnk10,
Ube2z, Kiss1, Cox17, Pam16, ZNF274, Smarca4, Tacr3, Ubxn4, Dars2, Agr3, Tmem185b, Tmem161a, Exoc6, Rab34, Pde1c, Macrod1, Psme2, Abcc12, Mok, Arhgef6, Med17, Elp2, Spmip2, Slc3a2, Pla2g2d,
Acbd5, Zcwpw2, Tnfsf14, Dhx40, Oxnad1, SERPINA1, Pip5kl1, Or8d1, KRTAP4-5, Pcdhb16, Pdhx, Prorp, Xirp1, OR5H15, Or56a3, Casd1, Arhgap17, Or1n1, Slc25a15, Wdr59, Map4k5, Gsdma, Bahcc1, Spmap1, Cox5a,
Nkx2-9, Tlr4, Slc17a1, Magea10, Slc39a10, Zc3h7a, Ppp1r9a, Med6, Zfp1, ZNF747, Mcm7, Ino80e, Ssbp1, Or4f15, Gulp1, Ccdc201, Man1a, Vrtn, Cep128, Psma7, Ifnar2, Mitf, Cul9, Dusp4, Psme3ip1,
Unk, Sugp2, Drc7, Syt12, Lztr1, Fgfr4, Ptprg, Kif23, OR4C6, Siglecl1, Plekhm1, Tfam, Ttc8, Or10j5, Mybpc1, Myh14, OR7E24, Serpinb9, Tbc1d31, Pabpc1l, Aplnr, Slc17a6, Sgcg, Cyp4v3, Klhl14,
Vrk1, Nup88, Pecam1, Prdx5, Slc7a11, Tecpr2, Tafa2, Msr1, Lrif1, Tsr2, Rad21l, Cntd1, Tnfaip6, Dhrs7, Igf2, Arrdc5, Tiparp, Fmo4, Serpina9, Jtb, Mapre1, Abhd16a, Chchd4, Slc39a14, Abhd4,
GYPE, OR2AJ1, Arhgef26, Vwa1, Hoxb3, Xdh, Kcnj15, Nsf, Cyb561, Or9g4, Mycn, Arl9, Phtf2, Mst1r, Marchf11, Ndc1, Cmbl, Rab18, Cep164, S100a11, KRTAP4-3, Tmem61, Fzd9, Bcap31, Kazn,
Srarp, Gnb4, Polr1e, Tceal1, Erich1, Tmem45a, Arl11, Pes1, Sptbn2, Slc17a2, Bcl2l11, Krtap3-3, Gimap1, Kcnj13, Tbata, Or56b1, Llgl1, Majin, Aanat, Ocstamp, C1qtnf5, Ifngr1, Crip3, Cxcr1, Mx1,
Tshz2, Unc13d, CLEC4C, Med16, Rb1cc1, Efs, Edem2, Sat2, Kif20b, Napb, SERPINB3, C1qtnf3, Nppc, Erich6b, Gbp6, Paics, Or2t1, Skic2, FAM156A, Saxo1, Adam20, Nek10, Mrpl52, Ppp1r3c, Mtg1,
Sox17, Itk, Dnajc25, Dnajc27, Irgm1, Tfip11, Commd9, Ttc16, Olfm2, Calr3, Lrch3, Psmd1, Impg2, OR10H2, Naa25, Cd1d1, Hmgn1, Krtap5-2, Rag2, Serpinf1, Cabyr, Mrpl42, Agmat, S100a9, Bex2,
Kif18b, Plrg1, Arl5b, Cep72, Fan1, Muc5ac, Or51b6, Marchf3, Nrsn1, Dnajc5b, B3galt2, Sucnr1, Vwce, Clec4n, DEFB119, Tmem91, Ocel1, Nubp2, Cwf19l2, Tmem79, Cxcr5, Coxfa4, Ints9, Or6a2, Vegfd,
Sptssa, Itgam, Foxk1, Gng3, Selenow, Zscan26, Or3a1, Herc4, Cinp, Plscr4, Rapgef2, Pkd2l2, Prpf40b, Acadm, Opa3, Csf2, Zfyve21, FCGR2C, Map3k13, Cdc5l, Arhgef7, Ift22, Cpeb4, Brdt, Rhobtb1,
Exoc3, Ndufs6, Rora, Racgap1, Babam1, Cish, Coq8a, Ptcd3, Vldlr, Mien1, Or2h1, Scn2a, Ccn5, DEFB105B, Rapgef6, Il33, Cimip2c, Gja4, Mag, Rab6b, Msrb2, Apcdd1, Ncoa3, Msantd3, Pus10,
Edc3, Cyb561d1, Elac1, Mindy4, Fam216b, Spata24, Myct1, Fam110c, Tpx2, Neurog2, Or2l13, Kcnip2, Laptm5, Cpsf7, Ascl5, Aebp2, Polr1a, Drc1, Dppa4, PRR23B, Tes, Eif5a2, Dync1li1, Slc35e4, Isl2,
Ccdc39, Nckap5, Golt1a, Gria2, Slc27a5, Ctr9, Eps8, Pnrc1, Meis1, Pinx1, Kiss1r, Or2ag2, Hsf2bp, Srp54a, Atp6ap1, Abhd16b, Jkamp, LOC107987479, Ncan, Mmp28, Spsb2, Fam185a, Dpy30, Edar, Casp3,
Srsf1, Rps15a, Mga, Rps14, Tpr, Brca1, Bpnt1, Havcr1, Plxnb3, Alg12, Slc24a1, Lrit2, Ern2, Rfc3, Atat1, Col17a1, Cotl1, Ube2e3, Pmel, Hectd3, Heyl, Zfp451, Shroom3, Cdc7, Wbp2nl,
Tmprss11e, Rhag, Abcd3, Cpt1b, Wdr47, Wfdc11, Eipr1, Cabp4, Calhm4, Angptl6, Mss51, Ebpl, Tmem167, Setdb2, Leprotl1, Frat1, Rad51, Lrrc43, Selplg, Ercc5, Dbt, Rngtt, Stx5a, Nfe2, Vgll1,
Lalba, Cycs, Sepsecs, Bbox1, KRTAP4-12, Tigd5, Rbpj, Trappc3, Srsf4, Tbc1d7, Mrpl35, Trim52, Cxadr, Rcbtb1, TAS2R14, Tmem134, Cxxc1, Fxyd4, TAS2R10, Prss2, Rps23, C1qbp, Ccl3, SCGB1C2, Rpl6,
Mylip, Tnip2, Ect2, Tcf3, Copz2, Fhit, Ankmy1, Ddi1, Spop, Nup210l, Nme6, Prpsap1, Ccdc68, Rhcg, Zfp346, Clec2d, Calcoco1, Dnajc11, Fam234a, Dcakd, Ahsp, Hyal3, Pnma8a, Gpr142, Figla,
B3galt9, Uqcrh, Fbxl19, Ccnb3, Snx25, Sorbs3, Ggcx, Orc5, OR14A2, Acsl6, Clrn1, Kcnh8, Zfp354b, Rab33a, Rfc2, Pkd1l3, Ambra1, Ppp2r2b, Mcl1, Agtr1a, SPATA31A1, Zc3h8, Sting1, Aurkaip1, Pcdhb2,
Il17f, Cdin1, Cdc45, Fgfr1op2, Krt14, Otol1, OR4C16, Mns1, Ncapd2, SLCO1A2, DNAH7, Ctdp1, Lep, Traf3ip2, Mrpl11, Bex4, H2bc4, Ddx11, Fanci, Phkg1, Cab39l, ZNF892, Ocln, Asic1, Adgrf3,
Zcchc12, Lyrm2, Hcfc1r1, Eef1d, Clrn3, Cpne3, Agbl3, VN1R4, Cpa5, Rimoc1, Tbc1d12, Plpp6, Kif4-ps, Pbrm1, FAM47E-STBD1, REG1B, Usp32, Fmnl3, Emilin1, Mageb16, Slc3a1, Gimap6, Vdac2, Or56a4, Pdpk1,
Or11h7, Trim5, Brip1, Adgra1, Hspb3, Plod3, Arl10, OR7G1, Tekt5, Rerg, Capn10, Mab21l4, Farsa, Dcst2, Pnma8b, Dok5, Tmem221, Hoxa3, Ifit3, Trim43b, Ubap1l, Hspe1, Magohb, Phf11, Stx19,
Srxn1, Ptbp2, Epb42, Adcyap1, Pcdha3, Meox1, CYP4F12, Nectin4, Etv1, Septin12, Rmdn1, Cd4, Rbm8a, Gabrg2, Flii, Gnb5, Nox1, Myo15b, Adat2, Nanos3, Nupr2, Nuak2, Rab29, Elmo2, Wnt11,
Epc1, ZNF510, Abhd14b, DEFB118, Strc, Tlr6, Lrrc31, Pdzd2, Cela3a, Clpx, Vpreb1a, Yju2, Gtf3a, Fosb, Uvssa, Dmtf1, Ccdc191, OR7D4, Fgf22, Rbbp9, Tmem106b, Rgs20, Olig3, Tnpo3, RSPH3,
Rgs9bp, Angptl1, Nfe2l3, Lats1, Pate4, Nmi, Cldn20, Hamp, Gak, Gpr19, Mmp12, Pih1d1, Trp53rkb, Pfdn1, Aldh3b1, LOC112694756, Gli1, Nat8, Glipr1l1, Tal1, Msantd5, Ino80, Ttk, Gpatch3, Efcab3,
Tmem175, Alkbh7, H2bc13, Tamalin, Gbp2, Timm13, Atp6v1h, Cox7a2l, OR10G2, Or5c1, Or5an1, Alkbh6, Bola1, Vsx2, Lgmn, Ndel1, Tmx1, Wdr20, Cby3, Igf1, Slc8a2, Dync2i2, Cenpe, Mug2, Stradb,
Rnf7, Treml2, RNF113A, TRIM6-TRIM34, Sycp3, Abcd1, Or6b3, Rps17, Clec16a, Tcf20, Cyb5r4, Ltf, Vwa3a, Cdc34, Pno1, Lratd2, METTL2B, Tas2r142-ps5, Slc35d2, Aldh3b2, Btrc, Prss21, Npw, Fhl5, Slc28a2,
MS4A6A, Dtx3l, Eif3e, Fxyd7, Snx31, Actr1b, Sgk3, Odr4, Ripk2, B4galnt4, Blk, Mroh2b, Scd1, Eya3, Pigr, Or2y1, Scpep1, Rrh, Pigk, Hacd3, Il9r, Kansl1l, Pnpo, Calcoco2, Cenpl,
Timm21, Ucp1, Nol11, Hdgf, MS4A4E, Ms4a14, Tmem156, Spata6, OR5L1, Sod3, Sub1, Rptn, Stab2, Kbtbd7, Dffa, Eva1c, Ces5a, Gcnt1, Ano10, Pla2g6, Ppt1, Zfp30, Lmtk3, Pxdn, Cyb5d2,
Ncoa4, Saxo4, Oplah, Il18r1, Krt77, Or6f1, Ikbke, Pcif1, Pgcka1, ISOC2, Smim30, Crisp1, Nans, Nfs1, Dnase1l1, Tmprss15, Mpv17, Gpr50, Tent2, Pcdha4, Ugt2a1, Trnt1, Itgav, Adck1, Gsdmc,
Neil3, Tcirg1, Rpl32, Dmwd, Akr1d1, Pla2g1b, Clic3, Or2d2, Dcaf17, Usp48, Aldh6a1, Alyref, Iftap, Nhlrc3, Polr2k, Ahsg, Marcks, Tbr1, Hp1bp3, Zfp800, Plcxd2, Ctsa, Heatr5a, Spata31g1, Xkrx,
Nfkbil1, Mob4, Zbtb12, Eno1, Lsmem1, Dpp10, Pold1, Ppm1f, Nfat5, Stk33, Or2w3, Reep4, Zfp551, C3, Snrpn, Reep2, Slc12a9, Or6c76, TP63, Htra4, Or52b2, Tiprl, Ifi44l, Otogl, Or8a1,
Hsd17b14, Pla2g2a, Arpc2, CALML5, Fam43a, Tlr5, Cirop, Prpf6, Poln, Arl5c, Rpl29, Alkbh5, Acox1, Akap14, Nrep, Hmgcr, Pln, Dmrtc2, Mrpl36, Grm4, Drp2, Evx1, Tmem174, Metap1, Vps72,
Zc3h7b, Lratd1, Tapt1, Lrrc41, Cdca3, Crbn, Smug1, SPATA31D4, NT5C1B-RDH14, Csnk1g3, Or52k2, Mta3, Fam8a1, Trak2, Pcdhb3, Ing5, Rtp3, Arid3b, C1qc, ZNF395, Cd247, Coa3, OR2T5, Sema6a, Dync1li2,
FAM236B, Slc19a1, Rtp2, Ltbp3, Primpol, Dixdc1, Sgms2, HCAR3, Or2d3, Tmt1b, Csnk2a2ip, Cd226, Rrp1b, Iah1, Hspb6, Gemin5, Plcl2, Tmprss7, Rsrp1, Usp20, Kansl1, Haus6, Ascc1, Faim, Plppr3,
Slc13a1, Ufd1, Fbxl15, Aifm2, Aup1, Pfkfb2, Soat2, Sf3b5, Mmp27, Thoc6, Gpr174, Ptrh1, Colq, Prr11, Sntb2, Fgf23, Sprr3, Slc38a1, Atp2b3, Sfmbt2, Ankrd55, Prdm14, Abcc2, Nodal, CYP4F8,
Tnfaip3, Tdp1, B4galt1, ZNF724, Irf8, Or4d1, Smim8, Oosp2, Tmtc4, Thoc5, Dsc3, Slc25a34, Clec1b, Slc34a2, Neurl3, Prss55, Zscan12, Hsbp1l1, Slc38a9, Sppl2a, Ngrn, Hax1, Clstn1, Dimt1, Slc25a2,
Rhog, Gtpbp3, Asap3, Zkscan4, Cimap1a, Hdac11, Ugt2a3, Pfkm, Tarbp2, Mterf1a, Rwdd1, Upk3b, Erh, Dnajc12, Scamp2, Sh3rf2, U2af1l4, Jmjd7, Ncr1, Myo5b, OR5P3, Tigd4, Pcdhb5, Nfam1, Polr2d,
Edil3, Cnot2, Fgf14, Hnf4g, Slc14a2, Csgalnact2, Hc, Bcl11b, Rpgrip1, Ces1g, Nupr1, Gmps, CYP4F2, Rpgrip1l, Tnfsf9, Clic1, Hao1, Nmur2, BUB1B-PAK6, Or1d2, Fpr2, Hcfc1, Aicda, Scn11a, Cfh,
Or2v1, Foxd3, Ctnnb1, Ttll10, Styk1, Ppargc1a, Or1s2, ZNF286A, Or52l1, Cd19, Gprc6a, Dnajc8, Otor, Atg16l1, Letm1, Ist1, Sec24c, Pcdhb11, Tfec, Stk4, Hnrnpc, Lpar6, Trim35, Acbd7, Xtbd1,
Smg5, Lsp1, Zscan22, Plac1, P2rx3, Mrps11, Slc24a5, Hikeshi, Chtop, Or5al1, Spint4, Cox19, Hirip3, ZNF623, Arhgef38, Il3, OR5P2, Capza1, Slc25a24, Samd9l, Klhl32, Jak1, Tmem275, Aldh1b1, SSX4B,
Kif20a, Ostf1, Slc2a5, Usp14, Ostc, Gnpda2, Tsc22d4, Slc22a12, ZNF780A, Slc12a8, Zfp428, Suco, Cckbr, Morc1, Ndrg1, Cripto, Nsd3, Slc35b4, Dgcr2, Smtnl1, APOBEC3H, Marchf2, Bin3, Sp6, ZNF469,
Zc3hc1, Nopchap1, Coro6, Gpld1, Elmod2, Tex47, Exosc4, Pou4f2, Hpcal1, Plppr2, OR7G2, Spata6l, Siglec15, Pp2d1, P2rx7, Pla2g2c, Ptp4a3, Or4c3, Akr1b10, Tyms, Naaa, Th, RIMBP3C, OR51V1, Tomm22,
Btla, Gimap5, Abcd4, Hoxb2, Mov10l1, Mbd4, Mrpl49, Fam111a, Wapl, Tnnt2, Dhdds, Dusp21, Pdxp, S100a10, Grk2, Or4l1, Col6a5, KRTAP10-11, SPATA31F1, Dntt, Pnliprp2, Pth1r, Dhx34, Serpinb8, Plscr5,
Nsun5, Troap, Zic4, Ccdc43, Telo2, Otud6b, Gnptg, Ackr3, Trmt10b, Tceanc, Mpc1l, Ptrh2, Stx11, Epcip, C1ra, Dlx3, Cops8, Bpifa3, Sumo2, Trpc5, Ahsa1, Acad10, Tecr, Ccdc97, Sidt1,
Tmem100, Brd8, OR56B4, Pik3cg, Edrf1, Marchf1, Tas2r139, Lsm3, Hmgcs1, Trim61, Bpifb4, Sugp1, Rere, Rgs18, Ifng, Neurl2, Csnk2a2, Slc48a1, SPINK9, Or6c6, Rexo2, Eppin, Psmg4, Gipr, Commd5,
Inhba, Fabp2, Eps8l1, Rcsd1, Ubr3, OR4C46, ZNF561, Radx, Xpc, Zfp2, OR5K2, Or9i1, Rab21, Ccdc42, Spata13, Mocos, Taf5, ZNF429, OR2AP1, Sike1, DYNLT1, Isx, Wdr62, Klhl28, Pigq,
Nkiras2, SUPT20HL2, Scaf8, Ifi211, Coch, Foxp2, Utp25, Uxt, SLC35E2B, Mlf2, Ppdpf, Best3, Lrrc18, Ccdc62, Cyp1a1, Exosc8, Acp2, Naa20, Papola, Copa, Fyco1, Ccng2, Retnlb, SPIN2B, Oxsr1,
Tspan8, Tmed7, Irf9, Krt76, Bpnt2, B3gnt4, Rnaseh2c, Pcmt1, OR5M1, Fndc7, TNFRSF10D, Polk, Tnnc1, Zbed3, Ephx1, Ttll9, OR8H3, Cd300lf, Prpsap2, Or5k3, Cd74, Cdc23, Gal3st3, Prima1, Or5b3,
Cenpw, Aars2, CEACAM21, Glis1, Cbx7, Nr5a1, Bmx, Bak1, Fancm, Wscd2, Aftph, Ccdc174, Rabep2, Spag6, Apob, Lcmt1, ZNF383, SERPINA3, Samhd1, Otud7a, Zfp473, DYNLT2, Toe1, Zbtb11, Shq1,
Ddx50, Ctxnd2, Prxl2b, Bdp1, Pls3, Cyp39a1, Sec16a, Krr1, Wrn, Garin1b, Larp7, Gstm1, Chrac1, Or4e1, Raly, Nanos1, Atf3, Or52a5, Coa5, Taf1c, Agxt, Taf1b, Snrnp200, Tesmin, Ccdc159,
Ubl4a, Fabp7, SERF1A, Ilkap, Cpa6, Samd15, Lrrtm4, Dnmt1, Rhot2, Krt5, Sycp2l, OR4X2, Tspan32, Sh2d1b1, Mecp2, Cntn3, Cox16, Fgb, Sh2b2, Pcgf2, LGALS14, Fam240b, Retreg3, DEFB125, Gata6,
Klf1, Gpat2, Ccl8, Ssu2, Cul2, Lgals12, Lrrc28, Trappc3l, PRAMEF7, Snw1, Cstf2t, Ppp1r10, EIF3CL, Zzef1, Commd7, Tc2n, Mpped1, Lnx1, Fxyd1, Ift38, Rpap2, Dpm3, Pcdhb15, Oasl2, OR8G3,
OR5T3, Hibadh, Gzmb, Id3, Rph3a, Lipc, Ccdc112, Atp8b4, Isca1, Rnf212, Dsg4, P2ry14, Defa6, Zfp865, CCL21, Bckdk, Jup, TAS2R4, Zwilch, KIR2DL4, Arpc1b, Trmu, Tbc1d19, Stk32a, Or52n2,
Dda1, Omd, Jagn1, Neb, Tln2, Pde1a, Nufip2, Svs3a, Adam21, Nipsnap3a, Srsf10, Rrp36, TAS2R13, Aqp4, Kantr, Eqtn, Pigt, KRTAP5-11, Mvp, Rad23a, Tlr7, Mllt10, Mutyh, Esr2, Cacng6,
Sec62, Actr5, Unc93b1, Or5ap2, OR2A1, Stim2, Igf2bp3, Iqcn, OR10AG1, Tsc22d2, Map3k12, Pikfyve, Pip4p1, Pnkd, Rbm41, Krt33a, Firrm, Ankrd44, Adgrl4, Tac2, Pcdhgb2, Cdc26, Cog3, Npr2, Slc8a1,
Tmem263, Nkg7, Il31, Tmem192, Plxnb2, Sulf1, Ctso, Ly6e, Oas1b, Tesk1, Brk1, Synpo2l, Hoxb8, Mrpl9, Apol7a, Pou4f1, SLC22A9, Gbp5, Klhl40, Btnl9, Lman1, Piga, Endou, Tprg1, Luc7l3,
Sult2a1, Rptor, Nr2c1, Cdk5rap2, Rdh16, Tspan31, Slc22a13, Arl2bp, Slc13a2, Eif4a3, Plekha8, Prkaa1, Stoml1, TCL1B, Nvl, Dsg1a, Vsir, Ppp6r2, Cyp4f18, Or52n1, Pmp2, Coasy, C4a, Rps6ka6, Smyd5,
Or4f17, Cnnm3, Ahcyl2, Uba6, Aco1, Xrcc3, Ifna7, Actc1, Trappc12, Nlrp4e, Pgpep1l, Cyp27b1, Arid5a, Mrps2, Cyp4b1, Zfp143, Rnf39, Rab24, MUC3B, Rab5c, Epha7, Arhgdib, Rnf24, Or4k15, B3gnt2,
Ndufab1, Gpr39, Epor, Pcdhb4, Cimap1c, Nup50, Nprl3, Nrgn, Ptcd1, Strada, Ugt1a7c, Col4a6, Ugt1a6a, Sirpb1a, Dele1, Slc34a3, Rnf138, Rnls, Mthfd2, Zc3h3, Oma1, Ptpn22, Nanos2, Gramd2b, Mmp13,
TCP10L, Slc11a1, Bik, Or6c75, Or4c11, Snx14, Cd53, Cfap69, Or8k3, Osbpl8, Chst14, Elof1, Sack1d, G3bp1, Kif6, Homez, Hrk, Arhgef10l, Ankrd24, Unc50, Hapln2, Mrps18b, Cfap44, Ocm, Pabpc6,
Isl1, Pex3, Orc3, Clint1, Rbsn, Klhl18, Usp53, Foxg1, Trim68, Zfp775, PPP1R2B, Fars2, Aurkb, Pzp2, Slc7a2, Ndufa3, Rfx8, Asb5, Plin2, Colec11, Chac2, Ppp1r37, Fgl1, Bdkrb1, Catsper3,
Inhca, Soat1, Spata21, Cbr1, Elk4, Capn6, Ncapg, Cep43, Tigd2, Sdsl, Dvl3, Psd3, Lum, Dnaaf4, Lrpprc, HLA-DRA, Sult6b1, Il2ra, S100a13, Jarid2, Ddx18, Ffar3, Mfhas1, Slc10a6, Desi2,
Rnpepl1, Nlrp2, Calcrl, Dpep2, Rtl3, Nol6, Or6y1, Uspl1, Nr1h3, Rdx, Rars1, Lhfpl1, Ntn5, Knstrn, Hsd17b7, Utp3, Xiap, Dhrs9, Dnajb1, Anxa2, Slc1a1, Armc12, Bpifa2, Gmppa, Qrfpr,
Gle1, Ldb2, TRIM22, Scn3a, Or10x1, Ido1, Pmepa1, Cxcl3, Alpk2, Or2a25, Las1l, Zbtb5, Mon1b, Glb1l3, Igsf11, Top1mt, Rpain, Nup155, Rad54l, Eif1ax, Tex13b, Hagh, Mtfp1, Opn1sw, Fkbp7,
Arhgap9, Ggt6, Slitrk6, Ramac, Ap2s1, SFTPA2, Scn10a, Dnai3, Krtap4-1, Atp5pf, Cfap96, Eci2, Rad54l2, Rnf149, Or52p1, Aldh3a1, Ivd, Pik3ip1, Or8b4, Marveld2, Ccdc196, Taf1d, Jchain, Myadml2, UGT1A3,
Cldn8, Cited2, Abcc6, Trpv2, Ttll6, Ly6l, Ptpn1, Slc22a16, NPY4R2, E2f6, Mat1a, BOD1L2, SIAH1, Sec31a, Mall, Odf2l, Fhip1a, Mpst, Cd59a, Pak1ip1, Exosc2, Prpf4, Zfp90, Phykpl, ZNF566,
Fbxo34, Or10g3, Mepe, Gnpnat1, Cpsf3, Cabs1, Rcc1, Add3, Bmp1, Cd200r1, Cstf2, Lrrtm2, Dnah12, Tfap2b, Mrpl30, Ttc5, Eif1b, Zfyve19, Ect2l, Stxbp5l, Dusp12, Myot, Or2a14, Sec61a1, Lrrc66,
Gpr176, Snd1, HBA2, Btnl4, Ptar1, Mtmr9, Htr3b, Hace1, Palm, Pram1, Mrpl51, Pi16, Or4c12, Il31ra, Ctc1, Tmbim1, Mtpap, Gast, Gdpd4, Syce2, Mageb6-ps, Romo1, Rbbp8nl, Mrpl1, Tub,
Vegfc, Ubap2, Myh11, DEFB132, Papss2, Ccl27a, Or4b1, Brinp2, Rtf2, Tusc2, Efcab11, Scgb1a1, Rd3, Ubap1, Ptk6, Ddr2, Gpr37l1, Hnf1a, Lgi4, Myo1f, Zbtb32, TAAR8, Gcc2, Eif2ak1, Birc2,
Tceal9, Plekhf1, Runx3, Adamts19, H4C15, Stx7, Enpep, Fbxl12, Hmga1, Trex2, Nhlh2, Rab17, Dnajc6, Kbtbd6, Ppid, Col25a1, Pgc, HLA-DMB, Tlr1, Ptk2b, Krt1, Pudp, Or13d1, Fto, Spink7,
Sgo1, Dpep3, Vasn, Dbx2, Pttg1ip2, Mosmo, Yes1, Dcn, Cox8a, Dffb, Irf5, Tmem33, Ceacam16, Alox12, Slc35a1, Hsbp1, Or10q1, Ifnk, Ly9, Cdk4, Lmna, Bscl2, Pigo, Kcna7, Cntrob,
Actr2, Ptgfr, Or10d3, IGFL4, Mgmt, Or13a1, Galnt2, Chia1, Cplx4, Rag1, Tle6, Aadacl3, Il18rap, Srfbp1, Lmntd1, VN1R5, H1f4, Kctd19, Garin3, Ppil4, Gpr141, Rnf34, Man1b1, Ntmt2, Gjd4,
Taar2, Smu1, Tia1, Zc4h2, Zbtb17, LY6S, Mpp4, OR5T2, Usp9y, Copg1, Tmem214, Aadacl4, Dennd5a, MIURF, Mtmr6, Epx, Tax1bp1, Ube4a, Map3k14, Crot, Serpinb10, Csn1s1, Ctdspl2, ZNF169, Vax1,
Enpp1, Parn, Btbd10, Nsun2, Lce1m, Prap1, Trim21, Lpar5, Rabgap1l, Rnase6, Gadd45gip1, Or4a15, Tbc1d8b, Krtap15-1, Dph7, Gnl3, DEFB124, Rspry1, Ripor3, Tsr3, Bcl2a1a, Cdh23, Ccr8, Boc, Pcdha6,
Tecta, Nudc, Ntrk3, OR14C36, Snapc4, Cd300c, Pcdhga1, ZNF233, Il1rapl1, Spmip1, RBMY1D, Sp8, Dlc1, Dnaaf3, Fam171a1, Actrt3, Zmat2, Ccdc192, M6pr, Arhgap42, Lyrm4, Sfxn3, Smim38, Ercc3, Eps8l3,
Iqgap2, As3mt, Lcn8, Cdan1, Osr1, Dido1, Nkiras1, Ntrk1, Rnf183, Sh3d19, Lrp12, Wnt1, H3-4, Nkx1-2, Cdkl4, Il22, Zdhhc20, Fbxw20, Tmem106a, Etaa1, Zfyve27, RNASET2, Isg15, Osgep, Krtap29-1,
Snurf, Kif2c, H2al3, Ogn, Ptger2, Prok2, Adamts13, Rabepk, Anapc7, KIF4A, Ccer2, Tollip, Tmem128, Foxq1, Hinfp, Bend5, Arhgef33, Il20, Cpvl, Eef1akmt3, Actr10, Cxcl13, Chrnd, Potefam1, Zfp697,
Adh7, Phb1, Atp5f1a, Mtmr10, Grk6, Mpv17l2, Rnase10, Syndig1, Parp16, Tet3, Armh2, Nhlrc4, Cwc22, Apof, Kif24, Rgs11, Sftpd, Tmem205, Prkar2a, ZNF845, Slc25a18, Tmem62, Zfand1, Gpx4, Lzts1,
S100a1, Cldn18, Tmem60, SERPINB1, Adipoq, Nbr1, Aldob, Tmem69, OR5AC2, Mcm10, Chgb, Them4, Chst9, Artn, Ganc, Ednrb, Tead2, Bglap, Agps, Dcun1d1, Fscn1, Tpmt, Nucb2, Tnfaip8, OR4A16,
TGIF2LY, Pbx1, Rsph14, Stk24, Crisp3, C4bp, Dnaja3, Mpeg1, Ccnt2, Snrnp70, Ppp1r11, Ssrp1, Atp6v1f, Wdr24, Slc7a9, Fcer2a, Agr2, Sh2d7, Spg21, Mgat4a, Dhx16, ADH1B, Thap1, Tdrd1, Cers1,
Gpnmb, Cldn2, Plscr1, Dennd1b, Or51e1, Pmm2, Socs6, Mycbp2, ZNF205, Hid1, Padi1, Lats2, Cdkal1, Dscam, Apoa4, Kcnk9, Serpinb7, CYP2A7, Rasal1, Daw1, Txlnb, Pcnt, Nsmce2, Fhip1b, Slc25a33,
Rab3gap1, St6galnac4, Fra10ac1, Tbc1d14, Esco2, Pign, Washc5, Nfilz, Zfp146, Rab3c, Zcchc10, Lap3, Ptpru, Mtmr1, Cnbd1, Cbfa2t2, Tufm, Dnajc30, Lsg1, Or5v1, Ndufa1, Ints13, Klhl5, OR2AK2, Cep104,
KRTAP13-3, Il20rb, Glt8d2, Tm4sf1, Eps8l2, Pank2, Adcy8, Rnd3, Atg14, Mageb2, Tnp1, Klrd1, Degs1, CLDN34, Eya1, Fam32a, Amotl2, Or8b12, Rbp3, ZNF804B, Ifit1bl2, Ppp1r12c, Syngap1, Or6c65, Coq7,
Fam120b, Drc12, Sft2d2, Abcb5, Igf2r, Bub1b, Txk, Or52r1, Secisbp2l, Ldhd, Rars2, Or4c15, Trafd1, Itgb4, Ascl4, Btbd3, PGAM4, FAM90A19, Mettl1, Rpl15, Cimip2b, Lhx2, Klk1, Elovl6, KIAA0408,
Gprc5c, KHDC1L, Ctnnd1, Prodh2, Gapt, Tnfsf13b, Cul7, Tcim, Dnajb8, Rnf103, Cul1, Galp, Fam107a, Slc17a8, Pcdhga9, Klrb1, Fbxo25, Ccdc38, Haus3, Klhl38, Idh1, Klrc1, Il7r, Rbfa, Chic2,
Rasal2, Kctd5, Cttn, Msra, Fggy, Ankrd37, Casp9, Kat6b, Akap11, Fdx1, Lypd4, Ctrb1, Prrg4, ZNF34, Nipsnap2, Sh3tc1, Ctnnbl1, Klk6, Rbm4b, Anapc5, Nudt9, Ctsw, Tert, Ccdc180, Miga2,
Rspo3, Senp2, Degs2, Slc26a2, ALPP, OR52E6, Setx, Cmtm7, Gmfb, Nr2f2, OR7A17, C1s1, Togaram1, CYP3A5, Ccdc106, Jph3, Gfi1b, Fau, Lrrc3c, Plg, Slco4c1, Ubl5, Kcnj9, Saxo5, Srp9,
Nme8, Pomgnt1, Erc1, Or51q1, Sall2, Corin, Tigit, Cd96, Pank3, B4galt7, Sirt6, Pigu, Ttr, Ctse, Srd5a2, Ccr1, Or1j4, Prr30, Klk12, CCL23, Cd109, Vwa2, Slc25a27, Ctnna1, Dpp6,
Nkain4, Cald1, Or2w1, Bnip2, Tppp3, Ppp6r3, OR8G5, Lmf1, Mgst1, Ezh1, Ehmt2, Rmnd5b, Serpinb6a, Suz12, Or5d18, Wdr25, Gp1ba, ZNF282, Gmnc, Trim26, Stil, Gmip, C8a, Ccdc179, Exoc7,
Zpr1, Dnajc21, Acot1, Tm2d3, Cfap418, Vipas39, Pex39, LILRB5, Cfap97, Tfpi2, Aspscr1, Nmral1, FAM9B, Sh3pxd2a, Colec12, Emb, Csrp1, RASA4B, Grid2ip, Ubald2, Ccdc175, Avl9, KHDC3L, Lgalsl, Gna14,
Nudt15, Prelid2, Ipcef1, OR5W2, Ltc4s, Slc44a2, Or10g9, Ndufb7, Galnt5, Spmip5, Fndc8, Ear3, Btg4, Camsap3, Saraf, Gpr34, Mageb18, Gata1, Xrcc4, LIMS3, Pcsk9, Itpa, Spag1, Atp10b, OR4C45,
Cldn7, Plin3, Pnoc, Pdcd2, Eefsec, Astn1, ZNF519, Ccdc25, Mau2, Fam186a, Itm2b, Or10a3, Map10, Parp9, Jund, Champ1, Qtrt2, Serpinb13, Frmd7, L3mbtl2, Nampt, Lama1, Atp6v1b1, Prl, Chuk,
Apoc4, Rxfp4, Klk8, Psmd4, Ak8, Nlrp14, Zfp608, Rnf26, Manea, Mex3a, Cks2, Prpf18, Klhl35, Cdh15, Ywhaz, Adprs, Phgdh, Myl3, Traf3ip3, Rft1, Usp5, Dad1, Anxa6, Rnase1, CCZ1B,
Gpr156, Grm7, LOC102724652, Kng1, Gpr119, Csf1r, Kcp, Aoc1, Grpel2, Cd209a, Pdia2, Bola3, Mphosph10, Ikzf2, Ermard, Ppt2, Tex46, Ap3s2, OR9H1, Ccdc187, CLEC18C, Spink14, Sptlc3, Pcbd2, Ipo11,
Cyp51, Pmfbp1, Adamts12, Ubb, CES2, Mmab, Il13, Tbcc, Dnajc17, GRAPL, Arln, Ccdc78, Adat3, Fbxo43, Or5d3, Polr2g, Dipk1c, Pmvk, Esr1, Fzd8, Ginm1, Lrrc36, Pacsin3, Tctn2, Prm2,
Acrv1, Ppef2, Tnni2, Mtmr11, Smarcal1, Aass, Fuca2, Mrgprx1, Abi2, Lipi, Cd5l, Csta1, Zfp128, Mep1b, Mapk1ip1l, Txnrd2, Ift81, Gp9, Asb13, Tmem87a, Tomm70a, Mettl8, Parp14
